# pretibial dystrophic epidermolysis bullosa

Organism: Homo sapiens
Source: Alliance of Genome Resources disease annotations
Evidence codes: IAGP association of genotype and phenotype

An epidermolysis bullosa dystrophica that is characterized by recurrent blistering and scarring, mainly in the pretibial area and that has material basis in heterozygous or compound heterozygous mutation in the type VII collagen gene (COL7A1) on chromosome 3p21. The lesions often show lichenoid features. Pretibial epidermolysis bullosa is allelic to autosomal dominant and recessive dystrophic epidermolysis bullosa.

Associated genes (1):
- COL7A1 (collagen type VII alpha 1 chain): implicated, IAGP

Identifier: DOID:0080988
Synonyms: Epidermolysis Bullosa Dystrophica, Pretibial; pretibial DEB; Pretibial Epidermolysis Bullosa
Parent terms: is a epidermolysis bullosa dystrophica
